ABC-type peptide transporter activity
Sus scrofa, Gene Ontology annotations

Catalysis of the reaction: ATP + H2O + peptide(in) = ADP + phosphate + peptide(out). Peptides exported include alpha-hemolysin, cyclolysin, colicin V and siderophores from Gram-negative bacteria, and bacteriocin, subtilin, competence factor and pediocin from Gram-positive bacteria.

Identifier: GO:0015440
Synonyms: peptide ABC transporter
Parent terms: is a ABC-type transporter activity; is a peptide transmembrane transporter activity
Child terms with annotated genes: ABC-type peptide antigen transporter activity (2)
Aspect: molecular function
Evidence codes: IBA biological aspect of ancestor; IEA electronic annotation

Genes annotated directly (2):
- ABCB9 (ATP binding cassette subfamily B member 9): enables, IEA; IBA
- TAP2 (transporter 2, ATP binding cassette subfamily B member): enables, IEA

Further genes annotated to more specific terms (1):
TAP1
